GO term: glycolytic process
Species: Saccharomyces cerevisiae S288C
Database: Gene Ontology annotations
Description: The chemical reactions and pathways resulting in the breakdown of a carbohydrate into pyruvate, with the concomitant production of a small amount of ATP and the reduction of NAD(P) to NAD(P)H. Glycolysis begins with the metabolism of a carbohydrate to generate products that can enter the pathway and ends with the production of pyruvate. Pyruvate may be converted to acetyl-coenzyme A, ethanol, lactate, or other small molecules.
Identifier: GO:0006096
Parent terms: is a pyruvate metabolic process; is a generation of precursor metabolites and energy; is a carbohydrate catabolic process; is a pyridine nucleotide catabolic process; is a ADP catabolic process; is a ATP metabolic process; is a nicotinamide nucleotide metabolic process; part of aerobic respiration
Child terms with annotated genes: glycolytic process through fructose-6-phosphate (17)
Aspect: biological process
Evidence codes: IBA biological aspect of ancestor; IDA direct assay; IEA electronic annotation; IEP expression pattern; IGI genetic interaction; IMP mutant phenotype

Genes annotated directly (20):
- CDC19 (pyruvate kinase CDC19): involved in, IMP PMID:323230; IEA; IBA
- ENO1 (phosphopyruvate hydratase ENO1): involved in, IMP PMID:6282834; IEA; IBA
- ENO2 (phosphopyruvate hydratase ENO2): involved in, IMP PMID:6282834; IEA; IBA
- FBA1 (fructose-bisphosphate aldolase FBA1): involved in, IMP PMID:6384192; IEA; IBA
- GLK1 (glucokinase): involved in, IDA PMID:8501032; IEA; IBA
- GPM1 (phosphoglycerate mutase GPM1): involved in, IMP PMID:11015729; IEA
- GPM2 (phosphoglycerate mutase family protein GPM2): involved in, IEA
- GPM3 (phosphoglycerate mutase family protein GPM3): involved in, IEA
- HXK1 (hexokinase 1): involved in, IDA PMID:332086; IEA; IBA
- HXK2 (hexokinase 2): involved in, IDA PMID:332086; IDA PMID:8917466; IMP PMID:8917466; IEA; 1 more
- NGK1 (hexokinase): involved in, IBA
- PFK1 (6-phosphofructokinase subunit alpha): involved in, IGI with PFK2 PMID:2965996; IMP PMID:2965996; IDA PMID:3000145; IDA PMID:6219673; 1 more
- PFK2 (6-phosphofructokinase subunit beta): involved in, IMP PMID:27226568; IGI with PFK1 PMID:2965996; IMP PMID:2965996; IDA PMID:3000145; 2 more
- PGI1 (glucose-6-phosphate isomerase): involved in, IMP PMID:3007940; IEA; IBA
- PGK1 (phosphoglycerate kinase): involved in, IMP PMID:400791; IEA; IBA
- PYK2 (pyruvate kinase PYK2): involved in, IMP PMID:9139918; IEA; IBA
- TDH1 (glyceraldehyde-3-phosphate dehydrogenase (phosphorylating) TDH1): involved in, IEP PMID:3905788; IBA; IEA
- TDH2 (glyceraldehyde-3-phosphate dehydrogenase (phosphorylating) TDH2): involved in, IEP PMID:3905788; IBA; IEA
- TDH3 (glyceraldehyde-3-phosphate dehydrogenase (phosphorylating) TDH3): involved in, IEP PMID:3905788; IBA; IEA
- TPI1 (triose-phosphate isomerase TPI1): involved in, IMP PMID:11329176; IEA; IBA

Genes annotated directly: involved in, IEA; IBA (4):
EMI2 ERR1 ERR2 ERR3

Complexes and other annotated entities (2):
- SESAME metabolic enzyme complex: involved in, IEA
- 6-phosphofructokinase complex: involved in, IDA PMID:6219673

Further genes annotated to more specific terms (1):
FBP1
